Infectious colitis
Homo sapiens, DisGeNET, all sources

UMLS: C0277524
Class: Disease or Syndrome

Score below 0.1, mostly text-mined (20):
- ARSA (arylsulfatase A)
- BDNF (brain derived neurotrophic factor)
- CRP (C-reactive protein)
- F2R (coagulation factor II thrombin receptor)
- CXCR3 (C-X-C motif chemokine receptor 3)
- HSPA4 (heat shock protein family A (Hsp70) member 4)
- HSPA5 (heat shock protein family A (Hsp70) member 5)
- IGF1 (insulin like growth factor 1)
- CXCL8 (C-X-C motif chemokine ligand 8)
- IL18 (interleukin 18)
- LCN2 (lipocalin 2)
- MUC2 (mucin 2, oligomeric mucus/gel-forming)
- PPARG (peroxisome proliferator activated receptor gamma)
- CCL2 (C-C motif chemokine ligand 2)
- SST (somatostatin)
- ABCG2 (ATP binding cassette subfamily G member 2 (JR blood group))
- IL18BP (interleukin 18 binding protein)
- CXCR6 (C-X-C motif chemokine receptor 6)
- SLC9A8 (solute carrier family 9 member A8)
- PBRM1 (polybromo 1)
